Organism: Homo sapiens
Source: ChEA3 tissue library, urinary
Content: genes co-expressed with the factor in samples of this tissue

Co-expressed genes (300):
MOXD1, SULT1E1, AGTR2, MYH10, ALDH1A2, TCF21, COL21A1, PTN, EXTL2, RPL15, PCDH18, ANGPT1, SYT1, DACH2, PRTFDC1, TNC, PRSS35, CCDC8, NKAIN2, RNF144A, RARB, LRRC17, OCA2, DACH1, SEPTIN11,
HOXA10, C14orf132, COL25A1, KLHL13, EDNRA, NAALAD2, EYA4, NID1, SMARCE1, ATRNL1, MAGED2, PNMA8A, EIF3L, ITGA9, EDN3, CSTF2T, GPC3, CPE, FREM1, NOX3, EIF3F, GJA3, GPX8, PDGFRA, RPS23,
LGI2, UBTD2, WASF1, TMEM98, RPS18, KANK4, TEX26, HMGN2, IFT52, HSF2, WARS2P1, HTATSF1, MTNAP1, TRIL, HNRNPDL, ADGRA2, GPRASP2, SMC3, HNRNPR, RBM8A, CBX1, OLFML3, GPX7, PTK7, PLXNA4,
STMN1, NAP1L1, NREP, RECK, FBN2, NSA2, FZD1, TCEAL7, EPB41L2, ZSCAN26, GUCY1A1, SUMO2, ST6GALNAC3, RP11-314A20.1, CDO1, PRPF38A, BRD8, PJA1, POLR2M, SKA2, RPS2P7, RTL6, RPL36A-HNRNPH2, CLDN11, PLAGL1,
RPS4X, ZNF618, BEX3, ZNF214, CCN4, BEX4, RBFOX2, RPL5, GLI2, HNRNPH3, RPS15A, FKBP7, UBE2E3, NR2F2, RPS8, HMGN1, MAGED1, SRSF7, DNAJC8, EIF3M, RET, AC093107.7, RP11-106M7.4, TSPAN3, NCAM1,
TAF7, RPL6, ROBO2, RPS3AP49, RPL10, CGGBP1, DZIP1, DDX50, CYTH3, TBC1D4, GOPC, PRKAR2B, C11orf58, CDK5RAP2, MEST, BTF3, SEPTIN7, PNMA1, DCAF7, PTPRO, FNDC5, H3P6, SMARCB1, PFN2, RPS7P10,
HMGB2, HTR2B, TRIB2, NONO, COPS4, DHX9, NACA, EID1, THSD7A, RP4-612B15.2, PABPC4L, HNRNPK, ADGRL2, SRSF3, ADGRL3, PLRG1, RP11-849F2.10, RPL15P2, NUCKS1, ILF2, PPIL4, SHISA3, C5orf24, RP11-227H15.7, RP11-366M4.14,
SSR2, CNTN1, RP11-112N23.1, RP3-393E18.1, FERMT2, RP11-983G14.3, POLDIP3, RP11-793K1.1, RP11-492M23.2, HOXA11, TMEM242, FSTL1, RASSF9, IFTAP, SDC2, HNRNPA0, SNRPE, KLF12, ELF5, RPL23P10, GSTA4, C8orf89, COIL, SMAD9, ODC1,
DOC2B, LRRC4C, RPL21P11, UBTF, CDH11, PTMA, ZNF300P1, KHDRBS1, ADAMTS15, TLE4, AC017079.4, SUPT16H, FAM171A1, RPL31P59, LEF1, ZFP1, HDAC2, RP11-389O22.5, ADAMTS16, SH3GL3, RPA2, RPL6P25, RPL21P43, RPL21P131, RPL17P1,
HPF1, RP11-165H4.2, GUCY1B1, DNAJC18, RP11-408P14.1, PHF6, RPL7P13, AC016727.3, SF3A3, RPL17P43, RPL10P5, RP11-796G6.1, HNRNPC, TMX4, RPL10A, CYP1B1, NAT2, EIF3E, METAP2, RTRAF, SMARCA1, RPL6P30, RPL13P2, RPL21P132, LRCH2,
RPL35AP33, APLNR, NKAPD1, TEX15, RP3-455J7.3, RBM22, RPL13P, CHST10, CRISPLD1, HEPH, RPL21P39, RPL21P112, TCAF1, RPL26P37, RP11-221H10.2, CXCL12, ATXN7L3B, HOXB9, RPL31P35, RFC1, GFRA2, CASC3, RPL11, RPL26, RP11-87C12.2,
RPL14, APEX1, CLNS1A, RPS7, RP11-428G5.1, AC093106.4, RPS14, RPL21P116, DAAM2, ARL6IP1P3, PCOLCE, HNRNPA3, PPP1R8, PNMA8B, COMMD2, MORF4L1, TSPYL4, CD248, RNF20, TMEFF2, SMC2, H3P36, GDF11, HMG20A, KATNA1

Transcription factor: ALX1 (ALX homeobox 1)
